Relations of Homo sapiens CDH23 in curated interaction databases, through Pathway Commons

CDH23 interacts with ABI1 (IntAct/BioGRID) [PMID 27173435]; AGAP1 (BioGRID) [PMID 33961781]; CBX6 (BioGRID) [PMID 33961781]; CDC6 (BioGRID) [PMID 33961781]; CHST7 (BioGRID) [PMID 33961781]; CLK1 (BioGRID) [PMID 26167880]; CNTNAP3 (BioGRID) [PMID 33961781]; COCH (BioGRID) [PMID 33961781]; COX16 (BioGRID) [PMID 33961781]; CYFIP1 (IntAct/BioGRID) [PMID 27173435]; DCAF4 (BioGRID) [PMID 30945288]; DDX11 (BioGRID) [PMID 33961781]; DVL2 (BioGRID) [PMID 34299191]; EMILIN3 (BioGRID) [PMID 33961781]; ERF (BioGRID) [PMID 33961781]; FAM162A (BioGRID) [PMID 33961781]; FLYWCH2 (BioGRID) [PMID 33961781]; FOXRED2 (BioGRID) [PMID 33961781]; GDF11 (BioGRID) [PMID 33961781]; GHRH (BioGRID) [PMID 33961781]; GLB1L (BioGRID) [PMID 33961781]; GOPC (IntAct/BioGRID) [PMID 27173435]; GTF2F1 (BioGRID) [PMID 33961781]; GTPBP10 (BioGRID) [PMID 33961781]; ITGA5 (BioGRID) [PMID 33961781].
CDH23 interacts with KAT14 (BioGRID) [PMID 33961781]; LAMA3 (BioGRID) [PMID 33961781]; LAMC3 (BioGRID) [PMID 33961781]; LRIF1 (BioGRID) [PMID 33961781]; LTBP1 (BioGRID) [PMID 33961781]; LYN (BioGRID) [PMID 23503679]; MAP3K7 (BioGRID) [PMID 33961781]; MAP7 (BioGRID) [PMID 33961781]; MAP7D2 (BioGRID) [PMID 33961781]; MAP7D3 (BioGRID) [PMID 33961781]; MBIP (BioGRID) [PMID 33961781]; MELK (BioGRID) [PMID 33961781]; MYO7A (HPRD) [PMID 12485990]; NCKAP1 (IntAct/BioGRID) [PMID 27173435]; NHERF2 (IntAct/BioGRID) [PMID 27173435]; NT5C3A (BioGRID) [PMID 33961781]; NXN (IntAct/BioGRID) [PMID 27173435]; PCSK5 (BioGRID) [PMID 33961781]; PEAK1 (BioGRID) [PMID 33961781]; PPME1 (BioGRID) [PMID 26499835]; PTPMT1 (BioGRID) [PMID 33961781]; PWWP3A (BioGRID) [PMID 33961781]; RPL23 (BioGRID) [PMID 33961781]; RPS23 (BioGRID) [PMID 33961781]; RPUSD3 (BioGRID) [PMID 33961781].
CDH23 interacts with SAMD1 (BioGRID) [PMID 33961781]; SERPINE2 (BioGRID) [PMID 33961781]; SPDL1 (BioGRID) [PMID 30258100]; SPECC1 (BioGRID) [PMID 33961781]; SULF2 (BioGRID) [PMID 33961781]; TADA1 (BioGRID) [PMID 33961781]; TADA3 (BioGRID) [PMID 33961781]; TAF5L (BioGRID) [PMID 33961781]; TAF6L (BioGRID) [PMID 33961781]; TCTN1 (BioGRID) [PMID 33961781]; TGFB1 (BioGRID) [PMID 33961781]; TIMP3 (BioGRID) [PMID 33961781]; TMTC4 (BioGRID) [PMID 33961781]; USH1C (IntAct/DIP/BioGRID/HPRD) [PMID 12407180, 12485990, 19297620]; UTP15 (BioGRID) [PMID 33961781]; WASF1 (IntAct/BioGRID) [PMID 27173435]; YEATS2 (BioGRID) [PMID 33961781]; ZNF518A (BioGRID) [PMID 33961781].
CDH23 is in a complex with USH1C (CORUM) [PMID 19297620].